GO term: protein-containing complex localization
Species: Mus musculus
Database: Gene Ontology annotations
Description: A localization process that acts on a protein complex; the complex is transported to, or maintained in, a specific location.
Identifier: GO:0031503
Synonyms: establishment and maintenance of protein complex localization; protein complex localisation
Parent terms: is a macromolecule localization
Child terms with annotated genes: proteasome localization (2); gamma-tubulin complex localization (3); chromosome passenger complex localization to spindle midzone (1); nuclear pore localization (5); chromosome passenger complex localization to kinetochore (1); neurotransmitter receptor transport (31); neurotransmitter receptor localization to postsynaptic specialization membrane (27); protein-containing complex localization to centriolar satellite (2); intramanchette transport (2)
Aspect: biological process
Evidence codes: IDA direct assay; IEA electronic annotation; IMP mutant phenotype; ISO sequence orthology; ISS sequence or structural similarity

Genes annotated directly (15):
- Akap6 (A kinase anchor protein 6): involved in, ISO
- Akap9 (A kinase anchor protein 9): involved in, ISO (has input Pde4d) PMID:19218243
- Birc5 (baculoviral IAP repeat-containing 5): involved in, ISS; ISO
- Dnmt3b (DNA methyltransferase 3B): acts upstream of or within, IDA PMID:16543361
- Fkbp4 (FK506 binding protein 4): acts upstream of or within, IDA PMID:11751894
- Gpr155 (G protein-coupled receptor 155): acts upstream of or within, ISO
- Kif17 (kinesin family member 17): acts upstream of or within, IMP PMID:17174564
- Mat2a (methionine adenosyltransferase 2A): acts upstream of or within, ISO
- Ran (RAN, member RAS oncogene family): acts upstream of or within, IMP PMID:21874009
- Samtor (S-adenosylmethionine sensor upstream of mTORC1): acts upstream of or within, ISO
- Sgcd (sarcoglycan, delta (dystrophin-associated glycoprotein)): acts upstream of or within, IMP (occurs in smooth muscle cell; has input sarcoglycan complex) PMID:10481911; IMP (has input sarcoglycan complex) PMID:17164264
- Snapin (SNAP-associated protein): acts upstream of or within, IMP PMID:20920792
- Washc5 (WASH complex subunit 5): acts upstream of or within, IMP (occurs in melanocyte) PMID:27390154
- Wasl (WASP like actin nucleation promoting factor): acts upstream of or within, IMP PMID:21874009
- Wdr72 (WD repeat domain 72): acts upstream of or within, IMP PMID:35181734

Genes annotated directly: involved in, IEA; ISO (6):
Dlg1, Ezr, Mios, Nacc2, Seh1l, Smad7

Further genes annotated to more specific terms (72):
Adam22 Akap5 Akirin2 Ap3d1 C1ql2 C1ql3 Cacng2 Cacng3 Cacng7 Caly Camk2a Cep131 Cep72 Clstn1 Cnih3 Dlg2 Dlg3 Dlg4 Dzip1 Erbb2 Erbb4 Exoc4 Fxr1 Git1 Gnai1
Gphn Gpsm2 Grin2a Grip1 Grip2 Ipo9 Klhl21 Lgi1 Lhfpl4 Lmna Lmnb1 Lmnb2 Lrrc7 Mapk10 Mylk Myo5b Mzt1 Ndc1 Neto1 Neto2 Nptx1 Nptx2 Nptxr Nrxn3 Nsg1
Nsg2 Olfm2 Pcm1 Rab11a Rab7 Rab8a Rapsn Rcc2 Sacm1l Scrib Slc1a1 Snap23 Snap47 Snx27 Spag17 Stx3 Stx4a Vamp2 Vamp4 Vps35 Vwc2 Zfp365
